microRNA set: Binding of TCF/LEF:CTNNB1 to target gene promoters
Species: Homo sapiens
Database: miEAA, miRPathDB Reactome mature

microRNAs (12):
hsa-miR-130a-3p, hsa-miR-148a-3p, hsa-miR-200a-3p, hsa-miR-200b-3p, hsa-miR-200c-3p, hsa-miR-34a-3p, hsa-miR-34a-5p, hsa-miR-34b-5p, hsa-miR-34c-3p, hsa-miR-429, hsa-miR-4295, hsa-miR-449a
